Organism: Xenopus laevis
Source: Alliance of Genome Resources disease annotations
Evidence codes: IEA electronic annotation

Associated genes (1):
- cryba2.S (crystallin beta A2 S homeolog): implicated via orthology, IEA based on CRYBA2 (Hsa)

Disease: cataract 42
A cataract that has material basis in heterozygous mutation in the CRYBA2 gene on chromosome 2q35.
Identifier: DOID:0110237
Synonyms: CRYBA2-RELATED CONDITION
Parent terms: is a autosomal dominant disease; is a cataract
